Regulator: mmu-miR-147-3p
Species: Mus musculus
Database: RegNetwork

Targets (106):
- Snd1 (staphylococcal nuclease and tudor domain containing 1)
- Txnl4a (thioredoxin-like 4A)
- Polr3d (polymerase (RNA) III (DNA directed) polypeptide D)
- Pyy (peptide YY)
- Mark1 (MAP/microtubule affinity regulating kinase 1)
- Vps37d (vacuolar protein sorting 37D)
- Nin (ninein)
- Tnrc6a (trinucleotide repeat containing 6a)
- Dlx6 (distal-less homeobox 6)
- Prdm1 (PR domain containing 1, with ZNF domain)
- Xlr4b (X-linked lymphocyte-regulated 4B)
- Kpna6 (karyopherin subunit alpha 6)
- Tgfbr1 (transforming growth factor, beta receptor I)
- Zdhhc6 (zinc finger, DHHC domain containing 6)
- Gspt1 (G1 to S phase transition 1)
- Ubald1 (UBA-like domain containing 1)
- Dmrtc1a (DMRT-like family C1a)
- Camk2n2 (calcium/calmodulin-dependent protein kinase II inhibitor 2)
- Zbtb18 (zinc finger and BTB domain containing 18)
- Rhobtb1 (Rho-related BTB domain containing 1)
- Dedd2 (death effector domain-containing DNA binding protein 2)
- BC049635
- Slc12a5 (solute carrier family 12, member 5)
- Ppp1r12c (protein phosphatase 1, regulatory subunit 12C)
- Dnajb12 (DnaJ heat shock protein family (Hsp40) member B12)
- Ralgapa1 (Ral GTPase activating protein, alpha subunit 1)
- Zfp523 (zinc finger protein 523)
- Akt1s1 (AKT1 substrate 1)
- Cog4 (component of oligomeric golgi complex 4)
- Lhx8 (LIM homeobox protein 8)
- E2f7 (E2F transcription factor 7)
- Pax9 (paired box 9)
- Naa20 (N(alpha)-acetyltransferase 20, NatB catalytic subunit)
- Ist1 (IST1 factor associated with ESCRT-III)
- Spen (spen family transcription repressor)
- Rbm11 (RNA binding motif protein 11)
- Aqp5 (aquaporin 5)
- Abcf3 (ATP-binding cassette, sub-family F member 3)
- Thsd7b (thrombospondin, type I, domain containing 7B)
- T (brachyury, T-box transcription factor T)
- Vash2 (vasohibin 2)
- 1700018B08Rik (RIKEN cDNA 1700018B08 gene)
- Pus7 (pseudouridylate synthase 7)
- Gk (glycerol kinase)
- Zc3h13 (zinc finger CCCH type containing 13)
- Foxd3 (forkhead box D3)
- Nrbf2 (nuclear receptor binding factor 2)
- Nkx2-3 (NK2 homeobox 3)
- Wrn (Werner syndrome RecQ like helicase)
- Fgf5 (fibroblast growth factor 5)
- Pde6d (phosphodiesterase 6D, cGMP-specific, rod, delta)
- Otud5 (OTU domain containing 5)
- Gatd3a (glutamine amidotransferase like class 1 domain containing 3A)
- Cul1 (cullin 1)
- Cited2 (Cbp/p300-interacting transactivator, with Glu/Asp-rich carboxy-terminal domain, 2)
- Pef1 (penta-EF hand domain containing 1)
- Ift57 (intraflagellar transport 57)
- Coxfa4 (cytochrome c oxidase associated subunit FA4)
- Htr2c (5-hydroxytryptamine (serotonin) receptor 2C)
- Nol3 (nucleolar protein 3 (apoptosis repressor with CARD domain))
- Wdr17 (WD repeat domain 17)
- Dock3 (dedicator of cyto-kinesis 3)
- Tjp2 (tight junction protein 2)
- Ankrd11 (ankyrin repeat domain 11)
- Tagln (transgelin)
- Hsf2bp (heat shock transcription factor 2 binding protein)
- Ngrn (neugrin, neurite outgrowth associated)
- Ppp2ca (protein phosphatase 2 (formerly 2A), catalytic subunit, alpha isoform)
- Sephs2 (selenophosphate synthetase 2)
- Cdk8 (cyclin dependent kinase 8)
- Ahdc1 (AT hook, DNA binding motif, containing 1)
- Coxfa4l3 (cytochrome c oxidase associated subunit FA4L3)
- Mapkapk3 (mitogen-activated protein kinase-activated protein kinase 3)
- Neurl2 (neuralized E3 ubiquitin protein ligase 2)
- Nxph1 (neurexophilin 1)
- Slc4a7 (solute carrier family 4, sodium bicarbonate cotransporter, member 7)
- Arhgap30 (Rho GTPase activating protein 30)
- Dppa3 (developmental pluripotency-associated 3)
- Lrp11 (low density lipoprotein receptor-related protein 11)
- Ncoa2 (nuclear receptor coactivator 2)
- Synpo (synaptopodin)
- Cyb5r3 (cytochrome b5 reductase 3)
- Gabarapl1 (GABA type A receptor associated protein like 1)
- Gpx7 (glutathione peroxidase 7)
- Supt20 (SPT20 SAGA complex component)
- AI593442 (expressed sequence AI593442)
- Cdc42 (cell division cycle 42)
- Arfgef1 (ARF guanine nucleotide exchange factor 1)
- BC048644 (cDNA sequence BC048644)
- Stx4a (syntaxin 4A (placental))
- Gpr6 (G protein-coupled receptor 6)
- Zfp148 (zinc finger protein 148)
- Pnma8a (PNMA family member 8A)
- Elmo2 (engulfment and cell motility 2)
- Slc26a9 (solute carrier family 26, member 9)
- Dyrk1b (dual-specificity tyrosine phosphorylation regulated kinase 1b)
- Myoz2 (myozenin 2)
- Clk3 (CDC-like kinase 3)
- Stradb (STE20-related kinase adaptor beta)
- Zfp46 (zinc finger protein 46)
- Dlc1 (deleted in liver cancer 1)
- Cand1 (cullin associated and neddylation disassociated 1)
- Vta1 (vesicle (multivesicular body) trafficking 1)
- Nnat (neuronatin)
- Prkch (protein kinase C, eta)
- Usp10 (ubiquitin specific peptidase 10)
